Organism: Caenorhabditis elegans
Source: Alliance of Genome Resources curated wild-type expression

Genes expressed here (1):
- elt-1 (GATA-type domain-containing protein;Transcription factor elt-1): (L2 larva Ce, RNA in situ) PMID:29108019

Structure: V1L.a
Anterior daughter cell of V1L, fuses into postembryonic large hypodermal syncytium hyp7.
Identifier: WBbt:0004628
Parent terms: is a hyp7 precursor cell
